Disease: Lactic Aciduria due to D-Lactic Acid
Species: Homo sapiens
Database: Rat Genome Database disease ontology annotations
Description: DLACD is caused by homozygous mutation in the LDHD gene on chromosome 16q23. (OMIM)
Identifier: DOID:9000653
Synonyms: DLACD; D-LACTIC ACIDURIA; D-lactic aciduria with gout; LDHD-RELATED CONDITION
Parent terms: is a inherited metabolic disorder
Evidence codes: IAGP association of genotype and phenotype

Genes annotated directly (1):
- LDHD (lactate dehydrogenase D): IAGP from ClinVar; IAGP from ClinVar PMID:25741868; IAGP from ClinVar PMID:28492532 | susceptibility, IAGP from OMIM
